autosomal recessive congenital bilateral absence of vas deferens
Mus musculus, Alliance of Genome Resources disease annotations

A congenital bilateral absence of vas deferens that has material basis in homozygous or compound heterozygous mutation in the CFTR gene on chromosome 7q31.2.

Identifier: DOID:0111864
Synonyms: congenital bilateral aplasia of vas deferens from CFTR mutation
Parent terms: is a autosomal recessive disease; is a congenital bilateral absence of vas deferens
Evidence codes: IEA electronic annotation

Associated genes (1):
- Cftr (CF transmembrane conductance regulator): implicated via orthology, IEA based on CFTR (Hsa)
